# ZNF563 (zinc finger protein 563)

Organism: Homo sapiens
Source: ChEA3 tissue library, innate immunity
Content: genes co-expressed with the factor in samples of this tissue

Co-expressed genes (300):
DEUP1, RPS15AP16, ARGFX, AC004076.7, TUBA5P, SHCBP1L, CTSE, PPIAL4E, PFN1P8, LEAP2, CYP4B1, TMSB10P1, DCLRE1C, FBXO24, BTNL9, C9orf153, RP11-454F8.2, TRIM60P18, JKAMP, NIF3L1, TNPO1P1, AC004980.9, RPL10P3, DUX4L37, SLC4A9,
TPTEP1, SFXN4, FAM25BP, KCNJ16, SPATA3, RPL18P10, ELF5, AL513412.1, ZC3HAV1L, ZNF662, RP5-1000K24.2, CLDN18, AL022344.2, FAM227B, LA16C-13E4.3, RP11-814E24.3, BARX2, MTERF1, GAGE2E, KRT8P33, AC063976.7, HARBI1, MAGEB3, RPL12P29, RP11-502F1.2,
SLC26A8, RP11-122L4.2, HNRNPA1P64, RP11-4K3__A.3, RGS21, GIMAP3P, REXO1L12P, RP1-182O16.2, TPRKBP2, RHEBP3, ZNF468, HMGN1P15, BOLA3P4, REG3G, HMGB1P37, AC007967.2, RP11-521D12.4, DUTP1, CYP4F9P, KRT6C, MGAT2P2, KRT18P55, ARL2BPP10, HMGB1P48, MGAT2P1,
NDUFA3P3, LGALS13, RP11-265B8.5, NDUFB4P2, ENPP7P14, RP11-588L15.1, RP11-481K16.2, CTD-2206G10.2, RP11-48O20.5, RP11-408I18.9, PWWP2AP1, KCNK3, DUX4L50, SPINK2, CBX3P4, VSIG1, ACTP1, NACAP2, RP11-82O19.2, SERBP1P1, GOLGA2P4, RP11-177A2.5, CTC-543D15.1, AC145141.1, SPHAR,
AC093063.2, GRM4, IGHVII-23-1, RP11-8P13.1, MARK2P8, RP4-764D2.1, TEX35, MTCO1P51, RP11-40C6.2, MRPS18B, S100A11P1, HMGB3P22, AC124914.3, RP5-1106H14.1, ELMOD3, RP11-27I1.4, C19orf73, RP11-484D2.3, RP3-405J10.5, FAM170A, MROH3P, RP11-296P7.4, AP1G2, AC008264.4, MYRFL,
NUGGC, RP11-293B20.2, AC068724.1, RP11-972P1.8, DNAJC28, AC066692.3, CTD-2017C7.3, NDUFAF4P4, OR7E97P, TTLL6, ALG1L3P, MYBPC1, RP11-795A2.2, AIFM1P1, RP11-795A2.3, RP4-800O15.3, CTC-457E21.4, AC004941.5, H4C10P, KB-1205A7.1, NDUFA3P1, RP11-330C7.3, MAGEA9B, RPL7P25, RP1-131F15.2,
TERF1P5, RP11-578F21.1, ZFR2, RP11-176H8.3, CASP16P, PNLIPP1, CTB-102L5.4, SLC25A15P5, RP11-382B18.3, LRIT2, ORC3, HIF3A, FAM163A, BP-21201H5.1, SLC7A9, GREP1, DHODH, CLNK, RP11-39E3.4, CH507-152C13.4, FMO6P, YWHAEP7, CYP4F60P, IMPG2, PDCD5P2,
SFTPA2, KCNK12, RAD51B, RPSAP6, FAM32BP, RP11-114F3.5, PRAMEF1, CRYZP1, GPR52, RP11-80I15.1, AC009967.3, CYP4F32P, OVCH2, RP11-1415C14.3, INSYN2B, KANSL3, BTN2A2, ALDOAP2, ZNHIT3, RP11-644F5.10, MYADML, RP11-631M21.7, RP11-124D2.7, RP3-415N12.1, CD200R1L,
RP11-1029M24.1, RP11-286H14.4, B3GALNT1P1, PPP1R42, UPF3AP3, MOG, PHF7, CYP8B1, TECRL, EXTL1, LYPD5, AGBL1, C1QTNF2, REXO1L6P, VWA7, C10orf67, ABCA17P, PBOV1, RP11-259P15.1, RP11-111F5.2, RPUSD3, RP11-10K17.3, RP11-548H18.2, MYOZ3, ZNF208,
CYP2W1, AC016894.1, SPAAR, FGF22, RP11-889L3.1, DPY19L1P2, ADGRD2, ZNF816, ZNF490, SELENOV, CHURC1, TES, FBXO40, RP11-77K12.5, MRPL30P1, CTD-2026D20.3, NBR2, SLC14A2, TECTA, TPI1P3, ZNF511-PRAP1, POU5F2, RP1L1, AC090804.1, RP11-266L9.1,
GAPDHP62, AL355480.4, LDHBP1, SYT12, HTR3B, USHBP1, RP11-351I24.3, TSPAN10, TERB2, STRA6, POF1B, FAM178B, ZNF813, GSTT4, LMNTD1, TMEM116, RP11-187C18.3, ST7, MRLN, RP11-298A10.1, CELA2A, NOSTRIN, CHMP4C, TMEM253, C1orf167,
AC069282.6, RP11-515E23.1, AC007229.3, RPL29P33, RPAP1, RPL21P122, HDDC3, NHEJ1, AC005281.1, PIGH, ACTG1P23, CTB-167G5.6, SEC14L5, ZNF454, IAPP, RHBG, RP11-566K19.12, GPN1, ZNF485, NPFFR2, RP11-457M11.6, CD300LG, INSL6, BNIP3P28, CFAP418
